Organism: Bos taurus
Source: Gene Ontology annotations
Aspect: molecular function
Evidence codes: IBA biological aspect of ancestor; IEA electronic annotation; ISS sequence or structural similarity

Genes annotated directly (1):
- COQ4 (coenzyme Q4): enables, IEA; ISS; IBA

GO term: 4-hydroxy-3-methoxy-5-polyprenylbenzoate decarboxylase activity
Catalysis of the reaction: a 4-hydroxy-3-methoxy-5-(all-trans-polyprenyl)benzoate + H+ = a 2-methoxy-6-(all-trans-polyprenyl)phenol + CO2.
Identifier: GO:0120539
Parent terms: is a carboxy-lyase activity
